Organism: Xenopus tropicalis
Source: Gene Ontology annotations
Aspect: biological process
Evidence codes: IEA electronic annotation

Genes annotated directly (3):
- rab11fip5 (RAB11 family interacting protein 5 (class 1)): acts upstream of or within, IEA
- rapgef4 (Rap guanine nucleotide exchange factor 4): acts upstream of or within, IEA
- rdh10 (retinol dehydrogenase 10): acts upstream of or within, IEA

Further genes annotated to more specific terms (103):
ace, ace2, adcy8, adh1, adh1a, adh1b, adh1c, adh6, adh7, aldh1a1, aldh1a2, aldh1a3, aldh8a1, anpep, arhgdig, asmt, c2cd2l, chga, corin, crh, crh.2, crhbp, crym, cyp11a1, cyp17a1,
cyp1a1, cyp1b1, cyp1c1, cyp1d1, cyp21a2, cyp24a1, cyp26a1, cyp26b1, cyp26c1, cyp27a1, cyp27a1.3, cyp27c1, dhrs9, dio1, dio2, dio3, duox1, duox2, ece1, enpep, fam3b, foxo1, furin, gcg, gck,
gip, hnf1a, hnf1b, hsd17b1, hsd17b10, hsd17b12, hsd17b2, hsd17b7, hsd17b8, htr1a, ide, il17d, kiss1r, kissr2, LOC100486839, LOC100490622, LOC100491569, LOC100496967, LOC100498032, LOC101731070, LOC101733670, LOC116407844, lrat, mafa, npvf,
pcsk1, pcsk2, pcsk4, pcsk5, pcsk6, ptprn, ptprn2, rbp1, rdh8, ren, retsat, rfx3, scg5, selenot, slc16a10, slc16a2, slc30a8, slc5a5, srd5a1, srd5a2, sstr5, syt7, tfap2b, tg, tpo,
ttr, uqcc2, XB1000829

GO term: regulation of hormone levels
Any process that modulates the levels of hormone within an organism or a tissue. A hormone is any substance formed in very small amounts in one specialized organ or group of cells and carried (sometimes in the bloodstream) to another organ or group of cells in the same organism, upon which it has a specific regulatory action.
Identifier: GO:0010817
Parent terms: is a regulation of biological quality
Child terms with annotated genes: regulation of angiotensin levels in blood (5); hormone transport (11); hormone metabolic process (71); regulation of hormone secretion (23)
